Organism: Homo sapiens
Source: miEAA, MNDR precursor

microRNAs (525):
hsa-mir-1202, hsa-mir-99b, hsa-mir-514a-2, hsa-mir-512-2, hsa-mir-183, hsa-mir-323b, hsa-mir-224, hsa-mir-629, hsa-mir-122, hsa-mir-143, hsa-mir-659, hsa-mir-421, hsa-mir-377, hsa-mir-532, hsa-mir-602, hsa-mir-1231, hsa-mir-628, hsa-mir-758, hsa-mir-646, hsa-mir-17, hsa-mir-33b, hsa-mir-330, hsa-mir-98, hsa-mir-1322, hsa-mir-19b-1,
hsa-mir-124-2, hsa-mir-2110, hsa-mir-507, hsa-mir-608, hsa-mir-301a, hsa-mir-182, hsa-mir-302c, hsa-mir-200a, hsa-mir-139, hsa-mir-596, hsa-mir-128-1, hsa-mir-516b-2, hsa-mir-767, hsa-let-7a-3, hsa-mir-302b, hsa-mir-374a, hsa-mir-508, hsa-mir-378a, hsa-mir-181b-2, hsa-mir-1469, hsa-mir-373, hsa-mir-1302-6, hsa-mir-518b, hsa-mir-1297, hsa-mir-346,
hsa-mir-601, hsa-mir-1302-5, hsa-mir-19a, hsa-mir-630, hsa-mir-873, hsa-mir-27b, hsa-mir-132, hsa-mir-329-2, hsa-let-7a-1, hsa-mir-3148, hsa-mir-199a-1, hsa-mir-519c, hsa-mir-450a-1, hsa-mir-147b, hsa-mir-933, hsa-mir-383, hsa-mir-544a, hsa-mir-517a, hsa-mir-1179, hsa-mir-190b, hsa-mir-760, hsa-mir-410, hsa-mir-362, hsa-mir-3151, hsa-mir-527,
hsa-mir-320c-2, hsa-mir-340, hsa-mir-1245b, hsa-mir-425, hsa-mir-550a-1, hsa-mir-660, hsa-mir-941-3, hsa-mir-151a, hsa-mir-632, hsa-mir-571, hsa-mir-28, hsa-mir-922, hsa-mir-92a-1, hsa-mir-361, hsa-mir-708, hsa-mir-449c, hsa-mir-223, hsa-mir-191, hsa-mir-27a, hsa-mir-138-2, hsa-mir-593, hsa-mir-622, hsa-mir-367, hsa-mir-513a-1, hsa-mir-519e,
hsa-mir-124-1, hsa-mir-1299, hsa-mir-145, hsa-mir-187, hsa-mir-455, hsa-mir-514a-3, hsa-mir-21, hsa-mir-640, hsa-mir-215, hsa-mir-1302-7, hsa-mir-144, hsa-mir-944, hsa-mir-422a, hsa-mir-100, hsa-mir-525, hsa-mir-1301, hsa-mir-520h, hsa-mir-550b-1, hsa-mir-557, hsa-mir-548d-2, hsa-mir-617, hsa-mir-583, hsa-mir-526b, hsa-let-7f-1, hsa-mir-378f,
hsa-mir-105-2, hsa-mir-548a-2, hsa-mir-133a-1, hsa-mir-218-1, hsa-mir-203a, hsa-mir-429, hsa-mir-374b, hsa-mir-718, hsa-mir-323a, hsa-mir-339, hsa-mir-154, hsa-mir-194-2, hsa-mir-500a, hsa-mir-29c, hsa-mir-489, hsa-mir-24-1, hsa-mir-200b, hsa-mir-506, hsa-mir-208b, hsa-mir-521-1, hsa-mir-181b-1, hsa-mir-550a-3, hsa-let-7b, hsa-mir-1302-4, hsa-mir-382,
hsa-mir-548b, hsa-mir-450a-2, hsa-mir-142, hsa-let-7c, hsa-mir-663b, hsa-mir-520f, hsa-let-7i, hsa-mir-592, hsa-mir-1228, hsa-mir-20a, hsa-mir-106b, hsa-mir-1286, hsa-mir-484, hsa-mir-423, hsa-mir-378b, hsa-mir-1285-1, hsa-mir-526a-1, hsa-mir-431, hsa-mir-202, hsa-mir-4306, hsa-mir-15b, hsa-mir-516b-1, hsa-mir-1290, hsa-mir-561, hsa-mir-520c,
hsa-mir-595, hsa-mir-658, hsa-mir-539, hsa-mir-199a-2, hsa-mir-569, hsa-mir-192, hsa-mir-938, hsa-mir-519a-2, hsa-mir-196a-2, hsa-mir-516a-1, hsa-mir-497, hsa-mir-26b, hsa-mir-711, hsa-mir-101-1, hsa-mir-320c-1, hsa-mir-520b, hsa-mir-518e, hsa-mir-664a, hsa-mir-485, hsa-mir-92a-2, hsa-mir-199b, hsa-mir-221, hsa-mir-451b, hsa-mir-95, hsa-mir-3163,
hsa-mir-598, hsa-mir-29b-2, hsa-mir-523, hsa-mir-548d-1, hsa-mir-544b, hsa-mir-302f, hsa-mir-548c, hsa-mir-324, hsa-mir-188, hsa-mir-1303, hsa-mir-1-1, hsa-mir-193a, hsa-mir-124-3, hsa-mir-1181, hsa-mir-92b, hsa-mir-624, hsa-mir-127, hsa-mir-222, hsa-mir-34a, hsa-let-7e, hsa-mir-133a-2, hsa-mir-520a, hsa-mir-550b-2, hsa-mir-584, hsa-mir-214,
hsa-mir-1972-1, hsa-mir-524, hsa-mir-487b, hsa-mir-23b, hsa-mir-26a-2, hsa-mir-491, hsa-mir-567, hsa-mir-941-1, hsa-mir-30a, hsa-mir-452, hsa-mir-369, hsa-mir-19b-2, hsa-mir-379, hsa-mir-614, hsa-mir-519d, hsa-mir-675, hsa-mir-636, hsa-mir-1302-1, hsa-mir-337, hsa-mir-671, hsa-mir-498, hsa-mir-136, hsa-mir-1273c, hsa-mir-1271, hsa-mir-125b-1,
hsa-mir-487a, hsa-mir-298, hsa-mir-519a-1, hsa-mir-520d, hsa-mir-577, hsa-mir-208a, hsa-mir-509-3, hsa-mir-148a, hsa-mir-375, hsa-mir-26a-1, hsa-mir-4257, hsa-mir-320a, hsa-mir-196b, hsa-mir-510, hsa-mir-409, hsa-mir-652, hsa-mir-621, hsa-mir-599, hsa-mir-25, hsa-mir-371a, hsa-mir-181a-1, hsa-mir-147a, hsa-mir-493, hsa-mir-29a, hsa-mir-744,
hsa-mir-522, hsa-mir-1227, hsa-mir-488, hsa-mir-1302-2, hsa-mir-153-1, hsa-mir-616, hsa-mir-32, hsa-mir-515-1, hsa-let-7a-2, hsa-mir-329-1, hsa-mir-941-4, hsa-mir-610, hsa-mir-521-2, hsa-mir-216a, hsa-mir-378e, hsa-mir-591, hsa-mir-105-1, hsa-mir-18b, hsa-mir-331, hsa-mir-590, hsa-mir-1233-1, hsa-mir-514a-1, hsa-mir-663a, hsa-mir-181c, hsa-mir-194-1,
hsa-mir-101-2, hsa-mir-212, hsa-mir-454, hsa-mir-193b, hsa-mir-378i, hsa-mir-668, hsa-mir-140, hsa-mir-141, hsa-mir-372, hsa-mir-612, hsa-mir-648, hsa-mir-10b, hsa-mir-575, hsa-mir-376c, hsa-mir-151b, hsa-mir-1302-3, hsa-mir-448, hsa-mir-3186, hsa-mir-30e, hsa-mir-296, hsa-mir-1234, hsa-mir-135a-1, hsa-mir-153-2, hsa-mir-18a, hsa-mir-146b,
hsa-mir-1224, hsa-mir-1-2, hsa-mir-320d-1, hsa-mir-515-2, hsa-mir-381, hsa-mir-138-1, hsa-mir-504, hsa-mir-509-1, hsa-mir-204, hsa-mir-519b, hsa-mir-1183, hsa-mir-1323, hsa-mir-30c-1, hsa-mir-3179-3, hsa-mir-135b, hsa-mir-370, hsa-mir-137, hsa-mir-449a, hsa-mir-320e, hsa-mir-520g, hsa-mir-103b-1, hsa-mir-31, hsa-mir-29b-1, hsa-mir-1305, hsa-mir-411,
hsa-mir-1249, hsa-mir-186, hsa-mir-300, hsa-mir-320b-1, hsa-mir-451a, hsa-mir-384, hsa-mir-210, hsa-mir-23a, hsa-mir-432, hsa-mir-495, hsa-mir-505, hsa-mir-512-1, hsa-mir-520e, hsa-mir-517c, hsa-mir-2355, hsa-mir-503, hsa-mir-338, hsa-mir-129-2, hsa-mir-34c, hsa-mir-30c-2, hsa-mir-22, hsa-mir-1245a, hsa-mir-301b, hsa-mir-378c, hsa-mir-302d,
hsa-mir-365b, hsa-mir-3130-2, hsa-mir-297, hsa-mir-1302-8, hsa-mir-345, hsa-mir-148b, hsa-mir-7-2, hsa-mir-637, hsa-mir-103b-2, hsa-mir-93, hsa-mir-152, hsa-mir-642b, hsa-mir-96, hsa-mir-125b-2, hsa-mir-1184-1, hsa-mir-1258, hsa-mir-526a-2, hsa-mir-200c, hsa-mir-217, hsa-mir-551a, hsa-mir-3196, hsa-mir-499a, hsa-mir-766, hsa-mir-103a-1, hsa-mir-657,
hsa-mir-185, hsa-mir-433, hsa-mir-450b, hsa-mir-129-1, hsa-mir-3940, hsa-mir-518a-1, hsa-mir-647, hsa-mir-150, hsa-mir-24-2, hsa-mir-125a, hsa-mir-518f, hsa-mir-3179-2, hsa-mir-633, hsa-mir-874, hsa-mir-625, hsa-mir-198, hsa-mir-328, hsa-mir-1915, hsa-mir-655, hsa-mir-449b, hsa-mir-195, hsa-mir-376b, hsa-mir-642a, hsa-mir-1285-2, hsa-mir-335,
hsa-mir-320b-2, hsa-mir-1229, hsa-mir-376a-1, hsa-mir-107, hsa-mir-34b, hsa-mir-550a-2, hsa-mir-130b, hsa-mir-7-3, hsa-mir-302e, hsa-mir-10a, hsa-mir-376a-2, hsa-mir-570, hsa-mir-2861, hsa-mir-320d-2, hsa-mir-378h, hsa-mir-513c, hsa-mir-30d, hsa-mir-483, hsa-mir-149, hsa-mir-885, hsa-mir-3130-1, hsa-mir-572, hsa-mir-1827, hsa-let-7g, hsa-mir-499b,
hsa-mir-16-2, hsa-mir-1293, hsa-mir-196a-1, hsa-mir-615, hsa-mir-424, hsa-mir-1275, hsa-mir-211, hsa-mir-513a-2, hsa-mir-564, hsa-mir-99a, hsa-mir-603, hsa-mir-135a-2, hsa-let-7f-2, hsa-mir-378d-2, hsa-mir-103a-2, hsa-mir-1246, hsa-mir-378g, hsa-mir-513b, hsa-mir-1296, hsa-mir-378d-1, hsa-mir-205, hsa-mir-326, hsa-mir-134, hsa-mir-181a-2, hsa-mir-20b,
hsa-mir-325, hsa-mir-516a-2, hsa-mir-302a, hsa-mir-1909, hsa-mir-638, hsa-mir-218-2, hsa-mir-518a-2, hsa-mir-661, hsa-mir-650, hsa-let-7d, hsa-mir-365a, hsa-mir-1260a, hsa-mir-518c, hsa-mir-133b, hsa-mir-548a-3, hsa-mir-1207, hsa-mir-501, hsa-mir-552, hsa-mir-502, hsa-mir-299, hsa-mir-486-1, hsa-mir-190a, hsa-mir-130a, hsa-mir-15a, hsa-mir-548a-1,
hsa-mir-342, hsa-mir-126, hsa-mir-181d, hsa-mir-7-1, hsa-mir-106a, hsa-mir-30b, hsa-mir-1233-2, hsa-mir-128-2, hsa-mir-1266, hsa-mir-1471, hsa-mir-3179-1, hsa-mir-574, hsa-mir-490, hsa-mir-33a, hsa-mir-146a, hsa-mir-197, hsa-mir-500b, hsa-mir-942, hsa-mir-1256, hsa-mir-765, hsa-mir-605, hsa-mir-16-1, hsa-mir-509-2, hsa-mir-216b, hsa-mir-492

microRNA set: Waldenstrom Macroglobulinemia
